Organism: Homo sapiens
Source: Alliance of Genome Resources disease annotations
Evidence codes: IAGP association of genotype and phenotype; IEA electronic annotation

Associated genes (2):
- BEAN1 (brain expressed associated with NEDD4 1): implicated, IAGP
- TARDBP (TAR DNA binding protein): implicated via orthology, IEA based on TBPH (Dme)

Disease: spinocerebellar ataxia 31
An autosomal dominant cerebellar ataxia that is characterized by late-onset ataxia, dysarthria and horizontal nystagmus, has material basis in repeat expansion mutation in the BEAN1 gene.
Identifier: DOID:0050980
Synonyms: SCA31; spinocerebellar ataxia, 16q22-linked; spinocerebellar ataxia type 31
Parent terms: is a autosomal dominant cerebellar ataxia
